# a-PARC (CUL9)

Organism: Homo sapiens
Source: Harmonizome dataset NURSA Protein Complexes
Set type: protein complex
Association: protein-protein complex associations by identification of protein in complex recovered using IP-MS
Measurement: protein complex by immuno-precipitation followed by mass spectrometry

Genes (109):
- ACLY (ATP citrate lyase)
- ACTG1 (actin gamma 1)
- ARFIP2 (ARF interacting protein 2)
- ARHGEF2 (Rho/Rac guanine nucleotide exchange factor 2)
- ASCC3 (activating signal cointegrator 1 complex subunit 3)
- BAG6 (BAG cochaperone 6)
- CAD (carbamoyl-phosphate synthetase 2, aspartate transcarbamylase, and dihydroorotase)
- CCT2 (chaperonin containing TCP1 subunit 2)
- CCT8 (chaperonin containing TCP1 subunit 8)
- CLTC (clathrin heavy chain)
- CLTCL1 (clathrin heavy chain like 1)
- CSTA (cystatin A)
- CUL7 (cullin 7)
- CUL9 (cullin 9)
- DAB2 (DAB adaptor protein 2)
- DCD (dermcidin)
- DDX3X (DEAD-box helicase 3 X-linked)
- DDX5 (DEAD-box helicase 5)
- DIAPH1 (diaphanous related formin 1)
- DNM1L (dynamin 1L)
- DYNC1H1 (dynein cytoplasmic 1 heavy chain 1)
- EIF2S1 (eukaryotic translation initiation factor 2 subunit alpha)
- EIF3A (eukaryotic translation initiation factor 3 subunit A)
- EIF3B (eukaryotic translation initiation factor 3 subunit B)
- EIF3C (eukaryotic translation initiation factor 3 subunit C)
- EIF3CL (eukaryotic translation initiation factor 3 subunit C like)
- EIF3H (eukaryotic translation initiation factor 3 subunit H)
- EIF4A1 (eukaryotic translation initiation factor 4A1)
- EIF4A2 (eukaryotic translation initiation factor 4A2)
- EIF4G1 (eukaryotic translation initiation factor 4 gamma 1)
- EPRS1 (glutamyl-prolyl-tRNA synthetase 1)
- EWSR1 (EWS RNA binding protein 1)
- FAM114A1 (family with sequence similarity 114 member A1)
- FAM120A (family with sequence similarity 120 member A)
- FASN (fatty acid synthase)
- FLII (FLII actin remodeling protein)
- FLNA (filamin A)
- FLNB (filamin B)
- GAPDH (glyceraldehyde-3-phosphate dehydrogenase)
- GAPVD1 (GTPase activating protein and VPS9 domains 1)
- GBF1 (golgi brefeldin A resistant guanine nucleotide exchange factor 1)
- GCN1 (GCN1 activator of EIF2AK4)
- GSN (gelsolin)
- HECW2 (HECT, C2 and WW domain containing E3 ubiquitin protein ligase 2)
- HNRNPD (heterogeneous nuclear ribonucleoprotein D)
- HNRNPM (heterogeneous nuclear ribonucleoprotein M)
- HNRNPR (heterogeneous nuclear ribonucleoprotein R)
- HNRNPU (heterogeneous nuclear ribonucleoprotein U)
- HSP90AA1 (heat shock protein 90 alpha family class A member 1)
- HSP90AB1 (heat shock protein 90 alpha family class B member 1)
- HSPA1B (heat shock protein family A (Hsp70) member 1B)
- HSPA1L (heat shock protein family A (Hsp70) member 1 like)
- HSPA4 (heat shock protein family A (Hsp70) member 4)
- HSPA5 (heat shock protein family A (Hsp70) member 5)
- HSPA8 (heat shock protein family A (Hsp70) member 8)
- HUWE1 (HECT, UBA and WWE domain containing E3 ubiquitin protein ligase 1)
- IARS1 (isoleucyl-tRNA synthetase 1)
- INF2 (inverted formin 2)
- INPPL1 (inositol polyphosphate phosphatase like 1)
- IQGAP1 (IQ motif containing GTPase activating protein 1)
- IRS2 (insulin receptor substrate 2)
- JUP (junction plakoglobin)
- KARS1 (lysyl-tRNA synthetase 1)
- KIF5B (kinesin family member 5B)
- LARS1 (leucyl-tRNA synthetase 1)
- LRRC40 (leucine rich repeat containing 40)
- MAP2K1 (mitogen-activated protein kinase kinase 1)
- MAP2K2 (mitogen-activated protein kinase kinase 2)
- MAP4 (microtubule associated protein 4)
- MARCKS (myristoylated alanine rich protein kinase C substrate)
- MARS1 (methionyl-tRNA synthetase 1)
- MPRIP (myosin phosphatase Rho interacting protein)
- MYH9 (myosin heavy chain 9)
- MYO1E (myosin IE)
- NRBP1 (nuclear receptor binding protein 1)
- NUP88 (nucleoporin 88)
- PABPC1 (poly(A) binding protein cytoplasmic 1)
- PABPC4 (poly(A) binding protein cytoplasmic 4)
- PCBP3 (poly(rC) binding protein 3)
- PDXDC1 (pyridoxal dependent decarboxylase domain containing 1)
- PHGDH (phosphoglycerate dehydrogenase)
- PPP1R13L (protein phosphatase 1 regulatory subunit 13 like)
- PSMC1 (proteasome 26S subunit, ATPase 1)
- PSMD2 (proteasome 26S subunit ubiquitin receptor, non-ATPase 2)
- QARS
- RAD23B (RAD23 nucleotide excision repair protein B)
- RARS1 (arginyl-tRNA synthetase 1)
- RPLP0 (ribosomal protein lateral stalk subunit P0)
- RPSA (ribosomal protein SA)
- SEC16A (SEC16 homolog A, endoplasmic reticulum export factor)
- SF3B2 (splicing factor 3b subunit 2)
- SFPQ (splicing factor proline and glutamine rich)
- SHC1 (SHC adaptor protein 1)
- STAT3 (signal transducer and activator of transcription 3)
- TRIM21 (tripartite motif containing 21)
- TRIM25 (tripartite motif containing 25)
- TRIM28 (tripartite motif containing 28)
- TRIP13 (thyroid hormone receptor interactor 13)
- TUBA1C (tubulin alpha 1c)
- TUBB (tubulin beta class I)
- TUBB4B (tubulin beta 4B class IVb)
- VCL (vinculin)
- VIM (vimentin)
- WNK1 (WNK lysine deficient protein kinase 1)
- WNK2 (WNK lysine deficient protein kinase 2)
- XPO1 (exportin 1)
- XRCC5 (X-ray repair cross complementing 5)
- XRCC6 (X-ray repair cross complementing 6)
- YBX1 (Y-box binding protein 1)
